androgen biosynthetic process
Mus musculus, Gene Ontology annotations

The chemical reactions and pathways resulting in the formation of androgens, C19 steroid hormones that can stimulate the development of male sexual characteristics.

Identifier: GO:0006702
Synonyms: androgen anabolism; androgen biosynthesis; androgen formation; androgen synthesis
Parent terms: is a androgen metabolic process; is a hormone biosynthetic process; is a steroid hormone biosynthetic process
Aspect: biological process
Evidence codes: IBA biological aspect of ancestor; IDA direct assay; IEA electronic annotation; IMP mutant phenotype; ISO sequence orthology; ISS sequence or structural similarity

Genes annotated directly (11):
- Akr1c14 (aldo-keto reductase family 1, member C14): involved in, ISO PMID:10803568
- Cyp17a1 (cytochrome P450, family 17, subfamily a, polypeptide 1): involved in, IMP PMID:15169901; IMP PMID:15890676; IDA PMID:6090441
- Hsd17b12 (hydroxysteroid (17-beta) dehydrogenase 12): involved in, IMP PMID:25961203; IEA
- Hsd17b2 (hydroxysteroid (17-beta) dehydrogenase 2): involved in, IBA; ISO
- Hsd17b3 (hydroxysteroid (17-beta) dehydrogenase 3): involved in, IMP PMID:32557858; IEA
- Hsd3b1 (hydroxy-delta-5-steroid dehydrogenase, 3 beta- and steroid delta-isomerase 1): involved in, IDA PMID:1924345
- Hsd3b2 (hydroxy-delta-5-steroid dehydrogenase, 3 beta- and steroid delta-isomerase 2): involved in, ISS; ISO
- Hsdl1 (hydroxysteroid dehydrogenase like 1): involved in, IEA
- Med1 (mediator complex subunit 1): involved in, ISS; IEA; ISO
- Srd5a1 (steroid 5 alpha-reductase 1): acts upstream of or within, IMP PMID:15249131 | involved in, IMP PMID:15249131; IMP PMID:21731732; IBA; ISO; 1 more
- Srd5a2 (steroid 5 alpha-reductase 2): acts upstream of or within, IMP PMID:15249131 | involved in, IMP PMID:15249131; IMP PMID:35613877; IBA; ISO; 1 more

Genes annotated directly: involved in, ISO (8):
- Hsd3b3 (hydroxy-delta-5-steroid dehydrogenase, 3 beta- and steroid delta-isomerase 3)
- Hsd3b6 (hydroxy-delta-5-steroid dehydrogenase, 3 beta- and steroid delta-isomerase 6)
- Rdh1 (retinol dehydrogenase 1 (all trans))
- Rdh16 (retinol dehydrogenase 16)
- Rdh16f2 (RDH16 family member 2)
- Rdh19 (retinol dehydrogenase 19)
- Rdh9 (retinol dehydrogenase 9)
- Scarb1 (scavenger receptor class B, member 1)
